pustular
Homo sapiens, Harmonizome dataset GeneRIF Biological Term Annotations

Set type: biological term
Association: gene-biological term associations from literature-supported statements describing functions of genes
Measurement: association by literature curation

Genes (8):
- CCL3 (C-C motif chemokine ligand 3)
- PTGDR2 (prostaglandin D2 receptor 2)
- CXCL8 (C-X-C motif chemokine ligand 8)
- IL36RN (interleukin 36 receptor antagonist)
- IL4 (interleukin 4)
- CARD14 (caspase recruitment domain family member 14)
- CHI3L1 (chitinase 3 like 1)
- IL1RN (interleukin 1 receptor antagonist)
